# Hermansky-Pudlak syndrome 2

Organism: Mus musculus
Source: Rat Genome Database disease ontology annotations
Evidence codes: IAGP association of genotype and phenotype; ISO sequence orthology

A Hermansky-Pudlak syndrome that has material basis in homozygous or compound heterozygous mutation in the gene encoding the beta-3A subunit of the AP3 complex (AP3B1) on chromosome 5q14.1.

Genes annotated directly (2):
- Ap3b1 (adaptor-related protein complex 3, beta 1 subunit): IAGP from MouseDO; ISO from CTD; ISO from OMIM; 1 more
- Ap3d1 (adaptor-related protein complex 3, delta 1 subunit): IAGP from MouseDO; ISO from ClinVar PMID:28492532

Identifier: DOID:0060540
Synonyms: Hermansky-Pudlak syndrome with neutropenia; HPS2; Platelet defects and oculocutaneous albinism
Parent terms: is a Hermansky-Pudlak syndrome
